Organism: Danio rerio
Source: Gene Ontology annotations
Aspect: biological process
Evidence codes: IDA direct assay

Genes annotated directly (1):
- rho (rhodopsin): acts upstream of or within, IDA PMID:26098991

Further genes annotated to more specific terms (31):
opn4.1, lamc1, tmtopsb, cabp1a, opn7a, cabp2b, opn7d, panx1b, opn1mw4, sox2, opn1mw1, ush2a, opn1sw2, opn1lw1, opn1lw2, pcdh15b, opn1mw3, synj1, pcare1, opn7b, rhol, opn1mw2, cabp4, grk7a, cabp5a,
gnat2, opn4a, cabp2a, si:ch73-167i17.6, grm6b, bhlhe22

GO term: detection of light stimulus
The series of events in which a light stimulus (in the form of photons) is received and converted into a molecular signal.
Identifier: GO:0009583
Synonyms: detection of light
Parent terms: is a response to light stimulus; is a detection of external stimulus; is a detection of abiotic stimulus
Child terms with annotated genes: phototransduction (22); detection of visible light (14); light absorption (8); detection of light stimulus involved in sensory perception (9)
